GO term: peptidyl-lysine 3-dioxygenase activity
Species: Drosophila melanogaster
Database: Gene Ontology annotations
Description: Catalysis of the reaction: protein L-lysine + 2-oxoglutarate + O2 = protein 3-hydroxy-L-lysine + succinate + CO2.
Identifier: GO:0106155
Parent terms: is a 2-oxoglutarate-dependent dioxygenase activity; is a catalytic activity, acting on a protein
Aspect: molecular function
Evidence codes: IDA direct assay; IEA electronic annotation; ISS sequence or structural similarity

Genes annotated directly (1):
- JMJD7 (Jumonji domain containing 7): enables, IDA PMID:35410347; IEA; ISS
